microRNA set: PHLPP2
Species: Homo sapiens
Database: miEAA, miRTarBase mature

microRNAs (67):
hsa-miR-761, hsa-miR-26b-5p, hsa-miR-1225-3p, hsa-miR-5706, hsa-miR-519d-3p, hsa-miR-181a-5p, hsa-miR-205-5p, hsa-miR-3617-3p, hsa-miR-106b-5p, hsa-miR-92a-3p, hsa-miR-548ay-3p, hsa-miR-27b-3p, hsa-miR-16-5p, hsa-miR-1276, hsa-miR-556-5p, hsa-miR-769-5p, hsa-miR-135a-5p, hsa-miR-3619-5p, hsa-miR-146b-3p, hsa-miR-25-3p, hsa-miR-1537-3p, hsa-miR-497-5p, hsa-miR-4782-5p, hsa-miR-6884-3p, hsa-miR-378j,
hsa-miR-92b-3p, hsa-miR-363-3p, hsa-miR-32-5p, hsa-miR-3923, hsa-miR-583, hsa-miR-95-5p, hsa-miR-6838-5p, hsa-miR-224-5p, hsa-miR-580-5p, hsa-miR-15b-5p, hsa-miR-421, hsa-miR-27a-3p, hsa-miR-195-5p, hsa-miR-338-5p, hsa-miR-15a-5p, hsa-miR-6839-5p, hsa-miR-214-3p, hsa-miR-548at-3p, hsa-miR-4433a-3p, hsa-miR-1233-3p, hsa-miR-3120-5p, hsa-miR-17-5p, hsa-miR-20a-5p, hsa-miR-4768-3p, hsa-miR-3127-5p,
hsa-miR-4433b-3p, hsa-miR-20b-5p, hsa-miR-922, hsa-miR-93-5p, hsa-miR-4311, hsa-miR-628-3p, hsa-miR-6760-3p, hsa-miR-141-3p, hsa-miR-367-3p, hsa-miR-4662a-3p, hsa-miR-4291, hsa-miR-424-5p, hsa-miR-1231, hsa-miR-372-3p, hsa-miR-7151-5p, hsa-miR-3123, hsa-miR-6779-3p
